Organism: Gallus gallus
Source: Gene Ontology annotations
Aspect: molecular function
Evidence codes: IEA electronic annotation

Genes annotated directly (3):
- CYB5R2 (cytochrome b5 reductase 2): enables, IEA
- CYB5R4 (cytochrome b5 reductase 4): enables, IEA
- LOC112529965 (NADH-cytochrome b5 reductase-like): enables, IEA

GO term: cytochrome-b5 reductase activity, acting on NADH
Catalysis of the reaction: 2 Fe(III)-[cytochrome b5] + NADH = 2 Fe(II)-[cytochrome b5] + NAD+ + H+.
Identifier: GO:0090524
Parent terms: is a cytochrome-b5 reductase activity, acting on NAD(P)H
